Organism: Homo sapiens
Source: Enrichr library Rummagene signatures
Set type: gene sets mined from supplementary tables of open-access papers
Resource: https://rummagene.com/

Labelled up (24):
- FBXO32 (F-box protein 32)
- TMEM71 (transmembrane protein 71)
- ALDH1A1 (aldehyde dehydrogenase 1 family member A1)
- MPZ (myelin protein zero)
- S100A4 (S100 calcium binding protein A4)
- SYBU (syntabulin)
- SLC34A2 (solute carrier family 34 member 2)
- TPPP3 (tubulin polymerization promoting protein family member 3)
- TMPRSS3 (transmembrane serine protease 3)
- IFIT1 (interferon induced protein with tetratricopeptide repeats 1)
- IFIT1B (interferon induced protein with tetratricopeptide repeats 1B)
- PBXIP1 (PBX homeobox interacting protein 1)
- PNRC1 (proline rich nuclear receptor coactivator 1)
- TIPE1 (TNF alpha induced protein 8 like 1)
- LRATD1 (LRAT domain containing 1)
- IFNLR1 (interferon lambda receptor 1)
- CCDC117 (coiled-coil domain containing 117)
- TENM4 (teneurin transmembrane protein 4)
- ANKRD37 (ankyrin repeat domain 37)
- OSR2 (odd-skipped related transciption factor 2)
- ANK3 (ankyrin 3)
- SAP30 (Sin3A associated protein 30)
- SLC26A7 (solute carrier family 26 member 7)
- DUSP2 (dual specificity phosphatase 2)

Set: PMC8346236-NIHMS1724355-supplement-6.xlsx-HBEC Up genes-Tead peaks-Unnamed 2
Study: PMC8346236
